Relations of Homo sapiens LYRM1 in curated interaction databases, through Pathway Commons

LYRM1 interacts with C1QBP (BioGRID) [PMID 27499296]; DENND6A (BioGRID) [PMID 35831314]; EZH2 (BioGRID) [PMID 27634302]; IDE (BioGRID) [PMID 27499296]; MTAP (IntAct/BioGRID) [PMID 21988832]; NDUFAB1 (BioGRID) [PMID 27499296]; PITRM1 (BioGRID) [PMID 27499296]; PMPCA (BioGRID) [PMID 27499296]; PTEN (BioGRID) [PMID 30631154]; TNFAIP2 (BioGRID) [PMID 35831314].